Gene set: PIGF
Species: Homo sapiens
Database: Harmonizome dataset Pathway Commons Protein-Protein Interactions
Description: phosphatidylinositol glycan anchor biosynthesis, class F. This gene encodes a protein involved in glycosylphosphatidylinositol (GPI)-anchor biosynthesis. The GPI-anchor, a glycolipid containing three mannose molecules in its core backbone, is found on many blood cells where it serves to anchor proteins to the cell surface. The encoded protein and another GPI synthesis protein, PIGO, function in the transfer of ethanolaminephosphate to the third mannose in GPI. Alternatively spliced transcript variants encoding different isoforms have been described. [provided by RefSeq, Jul 2008] (NCBI Entrez Gene Database, 5281)
Link: http://www.ncbi.nlm.nih.gov/gene/5281
Set type: interacting protein
Association: protein-protein associations from low-throughput or high-throughput protein-protein interaction data
Measurement: association by data aggregation

Genes (6):
MAX, MYC, NRF1, PIGG, PIGO, TAF1
